stress fiber
Xenopus laevis, Gene Ontology annotations

A contractile actin filament bundle that consists of short actin filaments with alternating polarity, cross-linked by alpha-actinin and possibly other actin bundling proteins, and with myosin present in a periodic distribution along the fiber.

Identifier: GO:0001725
Synonyms: stress fibre
Parent terms: is a actomyosin; is a contractile actin filament bundle
Aspect: cellular component
Evidence codes: IEA electronic annotation; ISS sequence or structural similarity

Genes annotated directly (4):
- zyx.S (zyxin S homeolog): located in, ISS
- limch1.L (LIM and calponin homology domains 1 L homeolog): located in, ISS; IEA
- actn1.S (actinin alpha 1 S homeolog): located in, ISS
- actn1.L (actinin alpha 1 L homeolog): located in, ISS

Genes annotated directly: located in, IEA (11):
palld.L evl.S dst.L dctn4.S palld.S afap1.L evl.L dixdc1.L afap1.S fam107a.S dctn4.L
